Set: PMC8742931-12890 2022 1824 MOESM1 ESM.xlsx-Sheet1-BLK BLK
Species: Homo sapiens
Database: Enrichr library Rummagene kinases
Study: PMC8742931
Set type: gene sets mined from supplementary tables of open-access papers
Resource: https://rummagene.com/

Genes (37):
- HIGD1A (HIG1 hypoxia inducible domain family member 1A)
- CTSG (cathepsin G)
- CCL3L3 (C-C motif chemokine ligand 3 like 3)
- FCRL1 (Fc receptor like 1)
- RPL37AP8 (ribosomal protein L37a pseudogene 8)
- ALDH3A2 (aldehyde dehydrogenase 3 family member A2)
- CD86 (CD86 molecule)
- C2CD4B (C2 calcium dependent domain containing 4B)
- AHCYL2 (adenosylhomocysteinase like 2)
- CDH2 (cadherin 2)
- CCL3 (C-C motif chemokine ligand 3)
- CXCL3 (C-X-C motif chemokine ligand 3)
- CCL3L1 (C-C motif chemokine ligand 3 like 1)
- CXCL10 (C-X-C motif chemokine ligand 10)
- FOSB (FosB proto-oncogene, AP-1 transcription factor subunit)
- CD244 (CD244 molecule)
- LGMN (legumain)
- CCT6B (chaperonin containing TCP1 subunit 6B)
- DLC1 (DLC1 Rho GTPase activating protein)
- PDCD1LG2 (programmed cell death 1 ligand 2)
- CCL20 (C-C motif chemokine ligand 20)
- CCL18 (C-C motif chemokine ligand 18)
- CXCL2 (C-X-C motif chemokine ligand 2)
- CCL23 (C-C motif chemokine ligand 23)
- RPL37A (ribosomal protein L37a)
- CDHR1 (cadherin related family member 1)
- FCRL2 (Fc receptor like 2)
- CD1D (CD1d molecule)
- CNPY3 (canopy FGF signaling regulator 3)
- CXCL1 (C-X-C motif chemokine ligand 1)
- CD28 (CD28 molecule)
- IFIT3 (interferon induced protein with tetratricopeptide repeats 3)
- BCL6 (BCL6 transcription repressor)
- TNFRSF9 (TNF receptor superfamily member 9)
- FOXP3 (forkhead box P3)
- ICOSLG (inducible T cell costimulator ligand)
- CCL15 (C-C motif chemokine ligand 15)
